GO term: N-acetyltransferase activity
Species: Homo sapiens
Database: Gene Ontology annotations
Description: Catalysis of the transfer of an acetyl group to a nitrogen atom on the acceptor molecule.
Identifier: GO:0008080
Parent terms: is a acetyltransferase activity
Child terms with annotated genes: aralkylamine N-acetyltransferase activity (1); arylamine N-acetyltransferase activity (3); diamine N-acetyltransferase activity (4); glucosamine 6-phosphate N-acetyltransferase activity (1); heparan-alpha-glucosaminide N-acetyltransferase activity (1); protein N-acetyltransferase activity (51); tRNA cytidine N4-acetyltransferase activity (1); mRNA cytidine N-acetyltransferase activity (1); 18S rRNA cytidine N-acetyltransferase activity (1)
Aspect: molecular function
Evidence codes: EXP inferred from experiment; IBA biological aspect of ancestor; IDA direct assay; IEA electronic annotation; NAS non-traceable author statement; TAS traceable author statement

Genes annotated directly (13):
- ASPNAT (aspartate N-acetyltransferase): enables, IEA; IBA
- NAT8 (N-acetyltransferase 8 (putative)): enables, IEA; IBA
- ESCO2 (establishment of sister chromatid cohesion N-acetyltransferase 2): enables, TAS
- SAT2 (spermidine/spermine N1-acetyltransferase family member 2): enables, IDA PMID:15283699; IBA
- NAT8B (N-acetyltransferase 8B (putative, gene/pseudogene)): enables, NAS PMID:11397015; IEA; IBA
- NAT10 (N-acetyltransferase 10): enables, EXP PMID:25411247; EXP PMID:25653167; IEA
- ESCO1 (establishment of sister chromatid cohesion N-acetyltransferase 1): enables, IDA PMID:27803161; TAS
- SMARCE1 (SWI/SNF related BAF chromatin remodeling complex subunit E1): enables, IDA PMID:12192000
- NAA80 (N-alpha-acetyltransferase 80, NatH catalytic subunit): enables, IDA PMID:10644992; IEA
- SAT1 (spermidine/spermine N1-acetyltransferase 1): enables, IDA PMID:15283699
- NAA10 (N-alpha-acetyltransferase 10, NatA catalytic subunit): enables, TAS PMID:7981673; IEA
- NAT14 (N-acetyltransferase 14 (putative)): enables, IEA; IBA
- NAT9 (N-acetyltransferase 9): enables, IEA

Complexes and other annotated entities (1):
- Elongator holoenzyme complex: enables, NAS PMID:22854966

Further genes annotated to more specific terms (50):
- TAF1 (TATA-box binding protein associated factor 1)
- EP300 (EP300 lysine acetyltransferase)
- MCM3AP (minichromosome maintenance complex component 3 associated protein)
- KAT8 (lysine acetyltransferase 8)
- NAA11 (N-alpha-acetyltransferase 11, NatA catalytic subunit)
- NAA50 (N-alpha-acetyltransferase 50, NatE catalytic subunit)
- ATAT1 (alpha tubulin acetyltransferase 1)
- TAF1L (TATA-box binding protein associated factor 1 like)
- ING4 (inhibitor of growth family member 4)
- KAT6B (lysine acetyltransferase 6B)
- BRD1 (bromodomain containing 1)
- CDY2A (chromodomain Y-linked 2A)
- TADA2A (transcriptional adaptor 2A)
- KAT5 (lysine acetyltransferase 5)
- GTF3C4 (general transcription factor IIIC subunit 4)
- NCOA3 (nuclear receptor coactivator 3)
- BRPF3 (bromodomain and PHD finger containing 3)
- TAF10 (TATA-box binding protein associated factor 10)
- MEAF6 (MYST/Esa1 associated factor 6)
- CDY1 (chromodomain Y-linked 1)
- JADE1 (jade family PHD finger 1)
- BLOC1S1 (biogenesis of lysosomal organelles complex 1 subunit 1)
- NAA40 (N-alpha-acetyltransferase 40, NatD catalytic subunit)
- NCOA1 (nuclear receptor coactivator 1)
- KAT2B (lysine acetyltransferase 2B)
- AANAT (aralkylamine N-acetyltransferase)
- SATL1 (spermidine/spermine N1-acetyl transferase like 1)
- CREBBP (CREB binding lysine acetyltransferase)
- ING3 (inhibitor of growth family member 3)
- HAT1 (histone acetyltransferase 1)
- KAT14 (lysine acetyltransferase 14)
- ATF2 (activating transcription factor 2)
- KAT7 (lysine acetyltransferase 7)
- NAA60 (N-alpha-acetyltransferase 60, NatF catalytic subunit)
- NAA30 (N-alpha-acetyltransferase 30, NatC catalytic subunit)
- GTF2B (general transcription factor IIB)
- JADE2 (jade family PHD finger 2)
- CLOCK (clock circadian regulator)
- NAA20 (N-alpha-acetyltransferase 20, NatB catalytic subunit)
- USP22 (ubiquitin specific peptidase 22)
- PHF10 (PHD finger protein 10)
- HGSNAT (heparan-alpha-glucosaminide N-acetyltransferase)
- TAF9 (TATA-box binding protein associated factor 9)
- GNPNAT1 (glucosamine-phosphate N-acetyltransferase 1)
- KAT2A (lysine acetyltransferase 2A)
- KAT6A (lysine acetyltransferase 6A)
- ABHD14B (abhydrolase domain containing 14B)
- NAT1 (N-acetyltransferase 1)
- BRPF1 (bromodomain and PHD finger containing 1)
- NAT2 (N-acetyltransferase 2)
